Organism: Homo sapiens
Source: Harmonizome dataset Reactome Pathways 2024
Set type: pathway
Association: protein-pathway associations from curated pathways
Measurement: association by literature curation

Genes (197):
ACKR1, ACKR2, ACKR3, ACKR4, AGT, AGTR1, AGTR2, ANXA1, APLN, APLNR, APP, AVP, AVPR1A, AVPR1B, AVPR2, BDKRB1, BDKRB2, BRS3, C3, C3AR1, C5, C5AR1, C5AR2, CCK, CCKAR,
CCKBR, CCL1, CCL11, CCL13, CCL16, CCL17, CCL19, CCL2, CCL20, CCL21, CCL22, CCL23, CCL25, CCL27, CCL28, CCL3, CCL3L1, CCL4, CCL5, CCL7, CCR1, CCR10, CCR2, CCR3, CCR4,
CCR5, CCR6, CCR7, CCR8, CCR9, CCRL2, CORT, CX3CL1, CX3CR1, CXCL1, CXCL10, CXCL11, CXCL12, CXCL13, CXCL16, CXCL2, CXCL3, CXCL5, CXCL6, CXCL8, CXCL9, CXCR1, CXCR2, CXCR3, CXCR4,
CXCR5, CXCR6, ECE1, ECE2, EDN1, EDN2, EDN3, EDNRA, EDNRB, F2, F2R, F2RL1, F2RL2, F2RL3, FPR1, FPR2, FPR3, GAL, GALR1, GALR2, GALR3, GHRL, GHSR, GPER1, GPR37,
GPR37L1, GRP, GRPR, HCRT, HCRTR1, HCRTR2, HEBP1, INSL3, INSL5, KEL, KISS1, KISS1R, KNG1, MC1R, MC2R, MC3R, MC4R, MC5R, MCHR1, MCHR2, MLN, MLNR, NLN, NMB, NMBR,
NMS, NMU, NMUR1, NMUR2, NPB, NPBWR1, NPBWR2, NPFF, NPFFR1, NPFFR2, NPS, NPSR1, NPW, NPY, NPY1R, NPY2R, NPY4R, NPY5R, NTS, NTSR1, NTSR2, OPRD1, OPRK1, OPRL1, OPRM1,
OXT, OXTR, PDYN, PENK, PF4, PMCH, PNOC, POMC, PPBP, PPY, PRLH, PRLHR, PROK1, PROK2, PROKR1, PROKR2, PSAP, PYY, QRFP, QRFPR, RLN2, RLN3, RXFP1, RXFP2, RXFP3,
RXFP4, SAA1, SST, SSTR1, SSTR2, SSTR3, SSTR4, SSTR5, TAC1, TAC3, TACR1, TACR2, TACR3, TRH, TRHR, UTS2, UTS2B, UTS2R, XCL1, XCL2, XCR1, XK

Set: Peptide ligand-binding receptors
Link: https://reactome.org/PathwayBrowser/#/R-HSA-375276
